LHX2 (Homo sapiens): relations recorded in curated interaction databases

LHX2 interacts with ANKS1A (BioGRID) [PMID 32296183]; AP2M1 (IntAct/BioGRID) [PMID 35140242]; ARHGAP32 (IntAct/BioGRID) [PMID 32296183]; ARID1A (IntAct/BioGRID) [PMID 35140242]; ARID1B (IntAct/BioGRID) [PMID 35140242]; ARID2 (IntAct/BioGRID) [PMID 35140242]; ARID3A (IntAct/BioGRID) [PMID 35140242]; ARID3B (IntAct/BioGRID) [PMID 35140242]; ARID4B (IntAct/BioGRID) [PMID 35140242]; ASH2L (IntAct/BioGRID) [PMID 35140242]; ATXN1 (IntAct/BioGRID) [PMID 35140242]; BAZ1B (IntAct/BioGRID) [PMID 35140242]; BCL7A (IntAct/BioGRID) [PMID 35140242]; BCL7B (IntAct/BioGRID) [PMID 35140242]; BCL9 (IntAct/BioGRID) [PMID 35140242]; BCL9L (IntAct/BioGRID) [PMID 35140242]; BCOR (IntAct/BioGRID) [PMID 35140242]; BCORL1 (IntAct/BioGRID) [PMID 35140242]; BEND2 (IntAct/BioGRID) [PMID 32296183]; BLM (IntAct/BioGRID) [PMID 35140242]; BRD7 (IntAct/BioGRID) [PMID 35140242]; C7orf50 (IntAct/BioGRID) [PMID 35140242]; CHD7 (IntAct/BioGRID) [PMID 35140242]; CIC (IntAct/BioGRID) [PMID 35140242]; CITED2 (BioGRID/HPRD) [PMID 10593900].
LHX2 interacts with CTCF (IntAct/BioGRID) [PMID 35140242]; CUX1 (IntAct/BioGRID) [PMID 35140242]; DAP3 (IntAct/BioGRID) [PMID 35140242]; DDX24 (IntAct/BioGRID) [PMID 35140242]; DDX27 (IntAct/BioGRID) [PMID 35140242]; DDX31 (IntAct/BioGRID) [PMID 35140242]; DDX50 (IntAct/BioGRID) [PMID 35140242]; DDX52 (IntAct/BioGRID) [PMID 35140242]; DDX56 (IntAct/BioGRID) [PMID 35140242]; DHX30 (IntAct/BioGRID) [PMID 35140242]; DNMT3L (BioGRID) [PMID 24952347]; DNTTIP1 (IntAct/BioGRID) [PMID 35140242]; DPF1 (IntAct/BioGRID) [PMID 35140242]; DPF2 (IntAct/BioGRID) [PMID 35140242]; E2F6 (IntAct/BioGRID) [PMID 35140242]; EBNA1BP2 (IntAct/BioGRID) [PMID 35140242]; EHMT1 (IntAct/BioGRID) [PMID 35140242]; EHMT2 (IntAct/BioGRID) [PMID 35140242]; ELF2 (IntAct/BioGRID) [PMID 35140242]; EP400 (IntAct/BioGRID) [PMID 35140242]; FLYWCH1 (IntAct/BioGRID) [PMID 32296183]; FOXK1 (IntAct/BioGRID) [PMID 35140242]; FOXP1 (IntAct/BioGRID) [PMID 35140242]; FOXP4 (IntAct/BioGRID) [PMID 35140242]; FTSJ3 (IntAct/BioGRID) [PMID 35140242].
LHX2 interacts with GLYR1 (IntAct/BioGRID) [PMID 35140242]; GNL2 (IntAct/BioGRID) [PMID 35140242]; GTPBP4 (IntAct/BioGRID) [PMID 35140242]; HAL (IntAct/BioGRID) [PMID 35140242]; HELLS (IntAct/BioGRID) [PMID 35140242]; HIVEP1 (IntAct/BioGRID) [PMID 35140242]; HMGB1 (IntAct/BioGRID) [PMID 35140242]; HMGB3 (IntAct/BioGRID) [PMID 35140242]; HOMER3 (IntAct/BioGRID) [PMID 32296183]; HOMEZ (IntAct/BioGRID) [PMID 35140242]; HOXC8 (IntAct/BioGRID) [PMID 32296183]; IFI44L (IntAct/BioGRID) [PMID 30833792]; ISL2 (IntAct/BioGRID) [PMID 35140242]; KDM2B (IntAct/BioGRID) [PMID 35140242]; KDM6A (IntAct/BioGRID) [PMID 35140242]; KHK (IntAct/BioGRID) [PMID 32296183]; KMT2C (IntAct/BioGRID) [PMID 35140242]; KMT2D (IntAct/BioGRID) [PMID 35140242]; KRI1 (IntAct/BioGRID) [PMID 35140242]; L3MBTL2 (IntAct/BioGRID) [PMID 35140242]; L3MBTL3 (IntAct/BioGRID) [PMID 35140242]; LDB1 (IntAct/BioGRID) [PMID 20211142, 32296183, 35140242]; LGALSL (IntAct/BioGRID) [PMID 32296183]; LIN54 (IntAct/BioGRID) [PMID 35140242]; LIN9 (IntAct/BioGRID) [PMID 35140242].
LHX2 interacts with LNX1 (IntAct/BioGRID) [PMID 32296183]; LONRF1 (IntAct/BioGRID) [PMID 32296183]; MEF2D (IntAct/BioGRID) [PMID 35140242]; MGA (IntAct/BioGRID) [PMID 35140242]; MORF4L1 (IntAct/BioGRID) [PMID 32296183]; MORN3 (IntAct/BioGRID) [PMID 32296183]; MRPL11 (IntAct/BioGRID) [PMID 35140242]; MRPS15 (IntAct/BioGRID) [PMID 35140242]; MRPS23 (IntAct/BioGRID) [PMID 35140242]; MRPS34 (IntAct/BioGRID) [PMID 35140242]; MRPS5 (IntAct/BioGRID) [PMID 35140242]; MRTO4 (IntAct/BioGRID) [PMID 35140242]; MSX1 (BioGRID/HPRD) [PMID 9697309]; NCOR1 (IntAct/BioGRID) [PMID 35140242]; NCOR2 (IntAct/BioGRID) [PMID 35140242]; NFIA (IntAct/BioGRID) [PMID 35140242]; NFIB (IntAct/BioGRID) [PMID 35140242]; NFIC (IntAct/BioGRID) [PMID 35140242]; NIP7 (IntAct/BioGRID) [PMID 35140242]; NOC3L (IntAct/BioGRID) [PMID 35140242]; NOP16 (IntAct/BioGRID) [PMID 35140242]; NOP2 (IntAct/BioGRID) [PMID 35140242]; NOP53 (IntAct/BioGRID) [PMID 35140242]; NR2C1 (IntAct/BioGRID) [PMID 35140242]; NR2C2 (IntAct/BioGRID) [PMID 35140242].
LHX2 interacts with OSMR (IntAct/BioGRID) [PMID 32296183]; PAX5 (BioGRID) [PMID 35140242]; PAX6 (BioGRID) [PMID 11069920]; PAXIP1 (IntAct/BioGRID) [PMID 35140242]; PBRM1 (IntAct/BioGRID) [PMID 35140242]; PDCD11 (IntAct/BioGRID) [PMID 35140242]; PHF10 (IntAct/BioGRID) [PMID 35140242]; PHF2 (IntAct/BioGRID) [PMID 35140242]; POGZ (IntAct/BioGRID) [PMID 35140242]; POU4F2 (IntAct/BioGRID) [PMID 32296183]; PPIL1 (IntAct/BioGRID) [PMID 32296183]; PSME3 (BioGRID) [PMID 33933312]; PWP1 (IntAct/BioGRID) [PMID 35140242]; PYGO1 (IntAct/BioGRID) [PMID 24981860]; RAD21 (IntAct/BioGRID) [PMID 35140242]; RBBP5 (IntAct/BioGRID) [PMID 35140242]; RBM28 (IntAct/BioGRID) [PMID 35140242]; RBM34 (IntAct/BioGRID) [PMID 35140242]; REXO4 (IntAct/BioGRID) [PMID 35140242]; RFC1 (IntAct/BioGRID) [PMID 35140242]; RING1 (IntAct/BioGRID) [PMID 35140242]; RLIM (HPRD) [PMID 10431247]; RPL13A (IntAct/BioGRID) [PMID 35140242]; RPL26L1 (BioGRID) [PMID 35140242]; RPL7L1 (IntAct/BioGRID) [PMID 35140242].
LHX2 interacts with RREB1 (IntAct/BioGRID) [PMID 35140242]; RRP12 (IntAct/BioGRID) [PMID 35140242]; RRP1B (IntAct/BioGRID) [PMID 35140242]; SATB1 (IntAct/BioGRID) [PMID 35140242]; SATB2 (IntAct/BioGRID) [PMID 35140242]; SINHCAF (IntAct/BioGRID) [PMID 35140242]; SMARCA1 (IntAct/BioGRID) [PMID 35140242]; SMARCA2 (IntAct/BioGRID) [PMID 35140242]; SMARCA4 (IntAct/BioGRID) [PMID 35140242]; SMARCC1 (IntAct/BioGRID) [PMID 35140242]; SMARCC2 (IntAct/BioGRID) [PMID 35140242]; SMARCD1 (IntAct/BioGRID) [PMID 35140242]; SMARCD2 (IntAct/BioGRID) [PMID 35140242]; SMARCE1 (IntAct/BioGRID) [PMID 35140242]; SMC1A (IntAct/BioGRID) [PMID 35140242]; SMC3 (IntAct/BioGRID) [PMID 35140242]; SMCHD1 (IntAct/BioGRID) [PMID 35140242]; SS18 (IntAct/BioGRID) [PMID 35140242]; SSBP1 (IntAct/BioGRID) [PMID 35140242]; SSBP2 (IntAct/BioGRID) [PMID 35140242]; SSBP3 (IntAct/BioGRID) [PMID 30833792, 33961781, 35140242]; SSBP4 (IntAct/BioGRID) [PMID 33961781, 35140242]; SSX2 (BioGRID) [PMID 35140242]; SSX2B (BioGRID) [PMID 35140242]; STAU1 (IntAct/BioGRID) [PMID 35140242].
LHX2 interacts with SURF6 (IntAct/BioGRID) [PMID 35140242]; TAF12 (IntAct/BioGRID) [PMID 35140242]; TCEANC (IntAct/BioGRID) [PMID 32296183]; TCP11L1 (IntAct/BioGRID) [PMID 32296183]; TFAM (IntAct/BioGRID) [PMID 35140242]; TLE1 (IntAct/BioGRID) [PMID 35140242]; TLE5 (IntAct/BioGRID) [PMID 35140242]; TLK1 (IntAct/BioGRID) [PMID 32296183]; TOP1 (IntAct/BioGRID) [PMID 35140242]; TRAPPC2L (IntAct/BioGRID) [PMID 32296183]; TRIM24 (IntAct/BioGRID) [PMID 35140242]; TRPS1 (IntAct/BioGRID) [PMID 35140242]; TSHZ3 (IntAct/BioGRID) [PMID 35140242]; UBTFL1 (IntAct/BioGRID) [PMID 32296183]; VPS72 (IntAct/BioGRID) [PMID 35140242]; WIZ (IntAct/BioGRID) [PMID 35140242]; YY1 (IntAct/BioGRID) [PMID 35140242]; ZEB2 (IntAct/BioGRID) [PMID 35140242]; ZFHX3 (IntAct/BioGRID) [PMID 35140242]; ZFHX4 (IntAct/BioGRID) [PMID 35140242]; ZFP42 (IntAct/BioGRID) [PMID 32296183]; ZHX2 (IntAct/BioGRID) [PMID 35140242]; ZMYM4 (IntAct/BioGRID) [PMID 35140242]; ZNF511 (IntAct/BioGRID) [PMID 32296183]; ZNF512 (IntAct/BioGRID) [PMID 35140242].
LHX2 interacts with ZNF512B (IntAct/BioGRID) [PMID 35140242]; ZNF536 (IntAct/BioGRID) [PMID 35140242]; ZNF609 (IntAct/BioGRID) [PMID 35140242]; ZNF644 (IntAct/BioGRID) [PMID 35140242]; ZNF687 (IntAct/BioGRID) [PMID 35140242]; ZNF724 (IntAct/BioGRID) [PMID 35140242].